Organism: Candidozyma auris
Source: Gene Ontology annotations
Aspect: molecular function
Evidence codes: IEA electronic annotation

Genes annotated directly (2):
- CJI97_001542: enables, IEA
- CJI97_004461: enables, IEA

GO term: glycerophosphodiester phosphodiesterase activity
Catalysis of the reaction: a glycerophosphodiester + H2O = an alcohol + sn-glycerol 3-phosphate.
Identifier: GO:0008889
Parent terms: is a phosphoric diester hydrolase activity
